# Diseases of metabolism

Organism: Homo sapiens
Source: miEAA, miRPathDB Reactome mature

microRNAs (5):
- hsa-miR-378a-3p
- hsa-miR-409-5p
- hsa-miR-488-3p
- hsa-miR-664a-3p
- hsa-miR-6826-5p
